Machado-joseph disease
Homo sapiens, miEAA, MNDR precursor

microRNAs (26):
- hsa-mir-375
- hsa-mir-324
- hsa-mir-192
- hsa-mir-29a
- hsa-mir-576
- hsa-mir-342
- hsa-mir-25
- hsa-mir-98
- hsa-mir-34b
- hsa-mir-18a
- hsa-mir-200a
- hsa-mir-431
- hsa-mir-193a
- hsa-mir-19a
- hsa-mir-138-1
- hsa-mir-205
- hsa-mir-142
- hsa-mir-374a
- hsa-mir-888
- hsa-mir-574
- hsa-mir-27a
- hsa-mir-659
- hsa-mir-215
- hsa-mir-500a
- hsa-mir-223
- hsa-mir-625
